type 2 immune response (GO:0042092)
Rattus norvegicus, miEAA, GO Annotations indirect mature

microRNAs (1):
- rno-miR-127-3p
